Wdr59
Mus musculus, miEAA, miRTarBase mature

microRNAs (9):
mmu-miR-669e-5p, mmu-miR-3473c, mmu-miR-664-3p, mmu-miR-343, mmu-miR-24-3p, mmu-miR-377-3p, mmu-miR-544-5p, mmu-miR-342-3p, mmu-miR-3470a
